Organism: Candida albicans SC5314
Source: Gene Ontology annotations
Aspect: cellular component
Evidence codes: IBA biological aspect of ancestor

Genes annotated directly: part of, IBA (4):
MDM10, MDM12, MDM34, MMM1

GO term: ERMES complex
A protein complex that links the endoplasmic reticulum with mitochondria and may have a role in promoting exchange of calcium and phospholipids between the two organelles.
Identifier: GO:0032865
Synonyms: ER-mitochondria encounter structure; Mdm10/Mdm12/Mmm1 complex; mitochore; MMM1 complex
Parent terms: is a outer mitochondrial membrane protein complex; is a endoplasmic reticulum protein-containing complex; part of mitochondria-associated endoplasmic reticulum membrane contact site
